Organism: Rattus norvegicus
Source: Gene Ontology annotations
Aspect: biological process
Evidence codes: IEA electronic annotation; ISO sequence orthology; ISS sequence or structural similarity

Genes annotated directly (7):
- Ifih1 (interferon induced with helicase C domain 1): involved in, IEA; ISO
- Dhx9 (DExH-box helicase 9): involved in, IEA; ISO
- Wnt5a (Wnt family member 5A): involved in, ISO
- Taf9 (TATA-box binding protein associated factor 9): involved in, ISO
- Rig1 (RNA sensor RIG-1): involved in, IEA; ISO
- Lrrc70 (leucine rich repeat containing 70): involved in, ISO
- Mavs (mitochondrial antiviral signaling protein): involved in, ISS; ISO

Further genes annotated to more specific terms (64):
Adam10, Adam17, Axl, C1qtnf4, Casp1, Casp4, Cd300lf, Cd40, Cd74, Cdk5r1, Cpne1, Crebrf, Csf1, Cxcr4, Edn1, Ezr, Fadd, Gas6, Gfi1, Hif1a, Hpx, Hspa1a, Hspa1b, Ikbke, Il1r1,
Il7, Irf3, Irf7, Irgm, Laptm5, Lsm14a, Med1, Mmp12, Mmp8, Nlrc5, Nlrp6, Nrdc, Pafah1b1, Parp14, Parp9, Prkn, Rbm47, Ripk1, Ripk2, Rnf185, Rnf220, Sting1, Tbk1, Ticam2, Tlr2,
Tlr4, Traf2, Trem2, Trim32, Trim41, Trim44, Trim56, Trim6, Tslp, Txk, Ube2k, Usp27x, Usp29, Zbp1

GO term: positive regulation of response to cytokine stimulus
Any process that increases the rate, frequency, or extent of a response to cytokine stimulus.
Identifier: GO:0060760
Parent terms: is a positive regulation of response to stimulus; is a regulation of response to cytokine stimulus
Regulates: positively regulates response to cytokine
Child terms with annotated genes: positive regulation of cytokine-mediated signaling pathway (64); positive regulation of response to type II interferon (6); positive regulation of response to macrophage colony-stimulating factor (2)
